# GOBP_LAMELLIPODIUM_ORGANIZATION

Organism: Homo sapiens
Source: MSigDB 2026.2.Hs, GO biological process

lamellipodium organization

Members (78):
- ITGB1 (integrin subunit beta 1)
- MIR196A1 (microRNA 196a-1)
- EPHA2 (EPH receptor A2)
- PLCE1 (phospholipase C epsilon 1)
- OCLN (occludin)
- ACTR3 (actin related protein 3)
- LIMA1 (LIM domain and actin binding 1)
- VIL1 (villin 1)
- PLXNB3 (plexin B3)
- FSCN1 (fascin actin-bundling protein 1)
- CARMIL2 (capping protein regulator and myosin 1 linker 2)
- SLIT2 (slit guidance ligand 2)
- CORO1B (coronin 1B)
- CFL1 (cofilin 1)
- ABLIM1 (actin binding LIM protein 1)
- CORO1C (coronin 1C)
- CARMIL1 (capping protein regulator and myosin 1 linker 1)
- WNT1 (Wnt family member 1)
- SNX1 (sorting nexin 1)
- CTTN (cortactin)
- NCKAP1 (NCK associated protein 1)
- AUTS2 (activator of transcription and developmental regulator AUTS2)
- AKIRIN1 (akirin 1)
- SPATA13 (spermatogenesis associated 13)
- ARHGEF7 (Rho guanine nucleotide exchange factor 7)
- CD44 (CD44 molecule (IN blood group))
- KIT (KIT proto-oncogene, receptor tyrosine kinase)
- WAS (WASP actin nucleation promoting factor)
- MYO9B (myosin IXB)
- ARPIN (actin related protein 2/3 complex inhibitor)
- WASF1 (WASP family member 1)
- CDH13 (cadherin 13)
- SRC (SRC proto-oncogene, non-receptor tyrosine kinase)
- MIR214 (microRNA 214)
- PARVB (parvin beta)
- KANK1 (KN motif and ankyrin repeat domains 1)
- P2RY12 (purinergic receptor P2Y12)
- RHOD (ras homolog family member D)
- WASF2 (WASP family member 2)
- ABI3 (ABI family member 3)
- ARFIP2 (ARF interacting protein 2)
- PIK3R1 (phosphoinositide-3-kinase regulatory subunit 1)
- SRGAP2 (SLIT-ROBO Rho GTPase activating protein 2)
- TWF1 (twinfilin actin binding protein 1)
- CYFIP1 (cytoplasmic FMR1 interacting protein 1)
- ABLIM2 (actin binding LIM protein family member 2)
- CDC42 (cell division cycle 42)
- HSP90AA1 (heat shock protein 90 alpha family class A member 1)
- ABLIM3 (actin binding LIM protein family member 3)
- PIK3CA (phosphatidylinositol-4,5-bisphosphate 3-kinase catalytic subunit alpha)
- DMTN (dematin actin binding protein)
- S1PR1 (sphingosine-1-phosphate receptor 1)
- RAC2 (Rac family small GTPase 2)
- VCL (vinculin)
- SPEF1 (sperm flagellar and cilia associated 1)
- WHAMM (WASP homolog associated with actin, golgi membranes and microtubules)
- PHPT1 (phosphohistidine phosphatase 1)
- RAB40B (RAB40B, member RAS oncogene family)
- ABI2 (abl interactor 2)
- BRK1 (BRICK1 subunit of SCAR/WAVE actin nucleating complex)
- AVIL (advillin)
- RREB1 (ras responsive element binding protein 1)
- FER (FER tyrosine kinase)
- PTPRO (protein tyrosine phosphatase receptor type O)
- ARPC2 (actin related protein 2/3 complex subunit 2)
- CCDC88A (coiled-coil and HOOK domain protein 88A)
- ACTR2 (actin related protein 2)
- CLRN1 (clarin 1)
- ENPP2 (ectonucleotide pyrophosphatase/phosphodiesterase 2)
- ARHGEF4 (Rho guanine nucleotide exchange factor 4)
- RAC1 (Rac family small GTPase 1)
- TWF2 (twinfilin actin binding protein 2)
- PDPN (podoplanin)
- HRG (histidine rich glycoprotein)
- ARHGEF6 (Rac/Cdc42 guanine nucleotide exchange factor 6)
- SNX2 (sorting nexin 2)
- GOLPH3 (golgi phosphoprotein 3)
- MSTN (myostatin)

Exact source: GO:0097581
